Disease: triple-negative breast cancer
Species: Homo sapiens
Database: Rat Genome Database disease ontology annotations
Description: A breast cancer that is characterized by the absence of estrogen, progresterone and HER2 (EBBR2) receptors.
Identifier: DOID:0060081
Synonyms: HR-/HER2- breast cancer; HR-negative/HER2-negative breast cancer; human epidermal growth factor receptor 2 negative/hormone receptor negative breast cancer; TNBC; triple-negative breast cancer (TNBC / HR-/HER2-); triple-receptor negative breast cancer
Parent terms: is a HER2 negative breast cancer; is a hormone receptor-negative breast cancer
Evidence codes: IAGP association of genotype and phenotype; IEP expression pattern; ISO sequence orthology; ISS sequence or structural similarity

Genes annotated directly (9):
- FRMD3 (FERM domain containing 3): ISS from MouseDO
- SLC2A9 (solute carrier family 2 member 9): IAGP from ClinVar PMID:25741868
- BARHL1 (BarH like homeobox 1): IEP PMID:28956815
- CHEK2 (checkpoint kinase 2): IAGP from ClinVar PMID:26328243
- PDCD1 (programmed cell death 1): treatment, ISO PMID:32194569
- ANTXR1 (ANTXR cell adhesion molecule 1): IEP PMID:21965755
- BRCA1 (BRCA1 DNA repair associated): IAGP from ClinVar PMID:25741868
- KDM6A (lysine demethylase 6A): IAGP PMID:32923150
- TP73 (tumor protein p73): IEP PMID:17446929

Genes annotated directly: IAGP from ClinVar (4):
- CDC20B (cell division cycle 20B)
- LOXL2 (lysyl oxidase like 2)
- MRE11 (MRE11 double strand break repair nuclease)
- CA9 (carbonic anhydrase 9)
